GO0005689 u12 type spliceosomal complex
Homo sapiens, miEAA, miRWalk GO mature

microRNAs (58):
- hsa-miR-26a-5p
- hsa-miR-137-3p
- hsa-miR-215-5p
- hsa-miR-196a-5p
- hsa-miR-192-5p
- hsa-miR-324-5p
- hsa-miR-320a-3p
- hsa-miR-24-3p
- hsa-miR-615-3p
- hsa-miR-34a-5p
- hsa-miR-324-3p
- hsa-miR-193b-3p
- hsa-miR-125b-5p
- hsa-miR-744-5p
- hsa-miR-124-3p
- hsa-miR-331-3p
- hsa-miR-1307-3p
- hsa-let-7e-5p
- hsa-miR-330-3p
- hsa-miR-1296-5p
- hsa-let-7b-5p
- hsa-miR-1260b
- hsa-miR-504-5p
- hsa-miR-26b-5p
- hsa-miR-503-5p
- hsa-miR-1-3p
- hsa-miR-605-5p
- hsa-miR-100-5p
- hsa-miR-342-3p
- hsa-miR-18a-3p
- hsa-miR-500a-5p
- hsa-miR-30a-3p
- hsa-miR-484
- hsa-miR-149-5p
- hsa-miR-25-3p
- hsa-miR-378a-3p
- hsa-miR-1292-5p
- hsa-miR-93-3p
- hsa-miR-92a-3p
- hsa-miR-186-5p
- hsa-miR-222-3p
- hsa-let-7c-5p
- hsa-miR-10a-5p
- hsa-miR-148b-3p
- hsa-miR-15b-5p
- hsa-miR-30a-5p
- hsa-miR-221-3p
- hsa-miR-106b-5p
- hsa-miR-16-5p
- hsa-miR-423-5p
- hsa-miR-877-3p
- hsa-miR-935
- hsa-miR-183-5p
- hsa-miR-423-3p
- hsa-miR-21-5p
- hsa-miR-363-3p
- hsa-miR-296-3p
- hsa-miR-20a-5p
